ZNF134 (zinc finger protein 134)
Homo sapiens, ChEA3 tissue library, pancreas

Content: genes co-expressed with the factor in samples of this tissue

Co-expressed genes (300):
TLK2, FRS2, PCM1, DSCAM, ZNF606, SMAD5, FAM169A, SOX5, ZNF507, ZKSCAN2, BRAF, MED13, MAP4K3, UBE2D3, GNAI1, ATMIN, CYB5D1, ZNF772, MMP16, CSNK1G1, ZNF407, RLF, KCNJ13, SCAF8, PTH2R,
FBXO30, XRN1, ZNF35, ZNF649, TRIM33, ZNF776, RMP64, HELZ, BCLAF1, BRAP, GALNT13, KLHL11, ZIK1, VEZF1, PDK3, SP4, USP34, TENM1, WAC, RNF150, SNX25, SPAST, ZC3H14, ZNF398, TULP4,
ELL2, PHF3, GPR75, SLC10A5, GRIA3, YTHDC2, ZNF510, TDRP, RP11-382A20.3, PSPC1, ZNF418, HAPSTR1, CBLL1, PPP4R4, EAF1, SETBP1, MTRF1L, LCOR, TET2, TMPPE, ZNF460, KCNAB1, ZNF197, ZNF451, ZNF304,
RFX7, PRR14L, RP11-713H12.2, CTD-2339M3.1, SAMTOR, PSMD8P1, HNRNPA1L2, ZNF555, ATXN7, ZNF329, MYO16, ZFP28, SENP6, RP11-640N20.5, CAPN7, PLEKHM3, PTBP2, MCPH1, HLF, ST18, ODAD4, CAMK2D, ENPP1, CA10, MAML3,
ZRANB1, ZBTB10, CALM2P2, SAR1B, ZDBF2, ZNF639, ZNF644, CIR1P2, NLRP11, ULK4, CIPC, TTC21B, CNTNAP5, FAM167A, USP45, PXK, RAB3B, HDX, ZNF614, APC, ZFR, MAP2K4, SEC61A2, JAKMIP2, RP11-712B9.6,
AGFG1, ZKSCAN7, RPS6KB1, GABRB2, RPS6KA3, TOX, LATS1, HERPUD2, TIAM1, ZNF136, ZBTB6, CERKL, ANK2, SAMD5, KIAA0232, EPC2, SEMA3E, USF3, PSMD6, GSK3B, WDFY3, BIRC6, KCNIP1, RGS7, TNKS,
ZNF140, ZNF570, MID2, ARID2, ZNF280B, KDM4C, ZMYM2, EP300, AMMECR1LP1, SESN3, RP11-366M4.11, PCDHB18P, ZNF253, ARPP19, RELCH, UBE3A, SLC7A14, ZNF518B, ASB15, LANCL2, PIAS1, ZNF81, ZNF175, AC007237.2, INVS,
ZXDA, GDAP1, USP38, SMAD4, LIN54, EEF1B2P7, ZNF24, DCAF16, ZNF655, PCDHGB3, R3HCC1L, STXBP5L, RNMT, POU6F2, WAPL, RP11-247I13.6, ERCC6L2, ZNF700, RP11-571F15.2, ZNF571, TP53BP1, RSL24D1P8, LRRC4, NLGN1, SEC24D,
NPM1P30, TMEM170B, CEP68, GPATCH2L, RP11-393I2.2, ZNF14, MAP1B, ALMS1, NOXRED1, ABHD17B, SIM1, CLSTN2, RICTOR, PABPC1P11, DOP1A, TAS2R15P, RP11-1113L8.6, WNK3, SP3, KIAA1958, MAPK4, RGS22, WDR20, OLA1P1, RBM12B,
ARFGEF3, ZNF180, HACD3, GPRIN3, ZSCAN12, FGF12, ASCC3, RBM12, HIVEP1, HADHAP1, ARCN1, POLR2M, ARMC2, PANK3, LIN7C, MTRNR2L11, MSANTD4, CTD-2010I16.1, ZNF711, GPRASP3, AC002400.1, RGPD6, RANBP2, SLC35F4, ELF2,
CFAP91, OPALIN, SCAF4, LEMD3, MFSD1P1, BLTP3B, MIA2, ZNF746, PDS5B, ZNF483, GPR135, VPS13C, TRPC7, KAT6A, UBR3, TECTA, CBX5, PDE4D, BTBD18, SEC24B, DCAF4L1, DMXL1, CDS2, AFF4, ZNF778,
SNTG2, MASP2, DYRK1A, LRP2BP, RP11-392A14.9, RFKP1, BPNT2, ARHGEF12, ZNF433, BAG5, DNAJC27, SNIP1, KLHL15, RIMS2, RP11-526D8.11, PAFAH1B1, ZNF71, SETD2, RP11-505K9.4, USP25, NDUFS1, FAM135A, MAPK6, NCOA1, LZTFL1
